Regulator: Barx2 (BarH-like homeobox 2)
Species: Mus musculus
Database: RegNetwork

Targets (12):
Gdf5, LOC100047997, Creb1, Myod1, Tle1, Srf, Fos, Atf2, Hes6, Cdh6, Tbl1x, Jun
